Organism: Homo sapiens
Source: Probes & Drugs

Targets (4):
- LMNA (lamin A/C): biochemical pActivity 8.25
- MAPT (microtubule associated protein tau): biochemical pActivity 5.0
- POLB (DNA polymerase beta): biochemical pActivity 4.6
- RXFP1 (relaxin family peptide receptor 1): biochemical pActivity 4.4

Compound: PD232372
